Organism: Saccharomyces cerevisiae
Source: YeastEnrichr library PPI Hubs BioGRID 2018
Set type: interaction partners of the named gene

Genes (61):
GIS4, HEK2, ASK2, RRI2, GCD6, HOF1, YHR131C, SHE3, SSN2, GIC2, TYE7, HRT1, PFK1, PFK27, BMH2, MPF1, NDD1, SBE2, NPR2, SRL3, ISW1, POR1, SBP1, HTB2, CDC53,
BZZ1, COF1, YKR045C, SKP1, CLN1, CCT3, GAC1, DHH1, CPR1, FIR1, STP1, CDC28, SAH1, SFG1, STP2, DSE3, REG1, BTRC, CDC34, UBI4, PRP3, CLN2, PDC5, MTH1, CLN3,
FOL2, TIS11, FOB1, PGD1, BUD4, MKS1, NAB2, SSY5, PDC6, YIR016W, CCR4

Gene set: GRR1
